Kinase: COQ8A (coenzyme Q8A)
Organism: Homo sapiens
Source: KEA3, HIPPIE library
Content: binding partners from HIPPIE

Interacting proteins (48):
- ATP5PO (ATP synthase peripheral stalk subunit OSCP)
- MAGED1 (MAGE family member D1)
- IRAK2 (interleukin 1 receptor associated kinase 2)
- IRAK1 (interleukin 1 receptor associated kinase 1)
- SH3GLB1 (SH3 domain containing GRB2 like, endophilin B1)
- COQ3 (coenzyme Q3, methyltransferase)
- PDK2 (pyruvate dehydrogenase kinase 2)
- REEP6 (receptor accessory protein 6)
- LRRK2 (leucine rich repeat kinase 2)
- CLPB (ClpB family mitochondrial disaggregase)
- COQ8A (coenzyme Q8A)
- COX6B1 (cytochrome c oxidase subunit 6B1)
- STOML2 (stomatin like 2)
- MRPS16 (mitochondrial ribosomal protein S16)
- SINHCAF (SIN3-HDAC complex associated factor)
- ZNF746 (zinc finger protein 746)
- PMPCA (peptidase, mitochondrial processing subunit alpha)
- COQ7 (coenzyme Q7, hydroxylase)
- GOLPH3 (golgi phosphoprotein 3)
- PMPCB (peptidase, mitochondrial processing subunit beta)
- ADCK5 (aarF domain containing kinase 5)
- POLR1E (RNA polymerase I subunit E)
- CPT2 (carnitine palmitoyltransferase 2)
- SLC25A5 (solute carrier family 25 member 5)
- EGLN3 (egl-9 family hypoxia inducible factor 3)
- ADCK2 (aarF domain containing kinase 2)
- COQ6 (coenzyme Q6, monooxygenase)
- COQ5 (coenzyme Q5, methyltransferase)
- ECH1 (enoyl-CoA hydratase 1)
- GPI (glucose-6-phosphate isomerase)
- COQ9 (coenzyme Q9)
- COXFA4L3 (cytochrome c oxidase associated subunit FA4L3)
- GAPDHS (glyceraldehyde-3-phosphate dehydrogenase, spermatogenic)
- AGTRAP (angiotensin II receptor associated protein)
- POLDIP2 (DNA polymerase delta interacting protein 2)
- TMEM239 (transmembrane protein 239)
- COX6A1 (cytochrome c oxidase subunit 6A1)
- EGFR (epidermal growth factor receptor)
- TIMM44 (translocase of inner mitochondrial membrane 44)
- DOK2 (docking protein 2)
- COQ8B (coenzyme Q8B)
- CMTM5 (CKLF like MARVEL transmembrane domain containing 5)
- CHCHD2 (coiled-coil-helix-coiled-coil-helix domain containing 2)
- DTX2 (deltex E3 ubiquitin ligase 2)
- TFIP11 (tuftelin interacting protein 11)
- RIPK4 (receptor interacting serine/threonine kinase 4)
- MRPL58 (mitochondrial ribosomal protein L58)
- HNRNPL (heterogeneous nuclear ribonucleoprotein L)
